Organism: Drosophila melanogaster
Source: FlyBase phenotype annotations (phenotypic class, or the anatomical structure affected)

Genes whose perturbation gives this phenotype (1):
- drl (derailed): drl<P1> PMID:9858681; drl<2> PMID:9858681

Phenotype: perikaryon
